Organism: Drosophila melanogaster
Source: Gene Ontology annotations
Aspect: cellular component
Evidence codes: IBA biological aspect of ancestor; IDA direct assay; ISS sequence or structural similarity

Genes annotated directly (9):
- bero (belly roll): located in, IDA PMID:37309249
- DIP-alpha (Dpr-interacting protein alpha): located in, IDA PMID:26687361
- DIP-gamma (Dpr-interacting protein gamma): located in, IDA PMID:26687361
- DIP-kappa (Dpr-interacting protein kappa): located in, ISS PMID:30467080
- DIP-lambda (Dpr-interacting protein lambda): located in, ISS PMID:30467080
- dpr10 (defective proboscis extension response 10): is active in, IBA | located in, IDA PMID:26687361
- dpr11 (defective proboscis extension response 11): is active in, IBA | located in, IDA PMID:26687361
- dpr6 (defective proboscis extension response 6): is active in, IBA | located in, IDA PMID:26687361
- Rdl (Resistant to dieldrin): located in, IDA PMID:29174887

Genes annotated directly: is active in, IBA (18):
- dpr20 (defective proboscis extension response 20)
- dpr2 (defective proboscis extension response 2)
- dpr16 (defective proboscis extension response 16)
- dpr13 (defective proboscis extension response 13)
- dpr18 (defective proboscis extension response 18)
- dpr3 (defective proboscis extension response 3)
- dpr8 (defective proboscis extension response 8)
- dpr14 (defective proboscis extension response 14)
- dpr7 (defective proboscis extension response 7)
- dpr12 (defective proboscis extension response 12)
- dpr17 (defective proboscis extension response 17)
- dpr4 (defective proboscis extension response 4)
- dpr9 (defective proboscis extension response 9)
- dpr19 (defective proboscis extension response 19)
- dpr21 (defective proboscis extension response 21)
- dpr5 (defective proboscis extension response 5)
- dpr1 (defective proboscis extension response 1)
- dpr15 (defective proboscis extension response 15)

Further genes annotated to more specific terms (70):
Or19b, Shaw, Or7a, ppk, Or46a, Or63a, Or85a, Or45a, Or59c, Or69a, Or22b, Or85e, Or33b, Or43b, Or65a, Or67d, Or30a, Or49a, Or59b, Or67b, Or42b, Ir64a, Grd, Or85f, Or85d,
Or82a, Or88a, Or67c, Or83c, Orco, Or98a, Or35a, Or92a, Or47a, Or19a, Or22a, Ir8a, Or9a, Or94b, Or42a, Or85b, Or33a, Or22c, Or33c, Or56a, Or74a, Or71a, Or43a, Or45b, Or1a,
Or59a, ppk26, Or49b, inaE, Or2a, Or47b, Ser, CG8916, Or23a, Or98b, Or94a, Or13a, Or65b, Shawl, Or65c, Or67a, Or10a, Or85c, Or83a, Or24a

GO term: neuron projection membrane
The portion of the plasma membrane surrounding a neuron projection.
Identifier: GO:0032589
Parent terms: is a cell projection membrane; is a leading edge membrane; part of neuron projection
Child terms with annotated genes: axolemma (1); dendrite membrane (69); dendritic spine membrane (1)
